Organism: Homo sapiens
Source: DisGeNET, all sources
Class: Disease or Syndrome

Score below 0.1, mostly text-mined (55):
PADI4 DECR1 IL1B H3C1 H3C4 H3C3 H3C6 H3C11 H3C8 H3C12 H3C10 H3C2 H3C7 MPO TNF VIP CAMP CASP1 COX8A CRP ACE ELANE ELK3 EPHB1 EPHB2
ESR1 ESR2 F3 MTOR GPER1 CXCL2 HMGB1 IL1A IL1RN CXCL8 IL18 SH2D1A P2RY6 MAPK1 PROC SLC6A2 THBD TIMP1 TRPM2 VWF RIPK1 SIRT3 CLEC5A RETN IL33
CLEC6A NLRP3 UNC13D PCSK9 MIR146A

Disease: Neutrophil extracellular trap formation
UMLS: C4324563
